Organism: Homo sapiens
Source: Gene Ontology annotations
Aspect: biological process
Evidence codes: IDA direct assay; IEA electronic annotation; IMP mutant phenotype

Genes annotated directly (3):
- SOAT1 (sterol O-acyltransferase 1): involved in, IMP PMID:17412327
- ABCA2 (ATP binding cassette subfamily A member 2): involved in, IDA (occurs in neuron) PMID:20704561
- RECK (reversion inducing cysteine rich protein with kazal motifs): involved in, IDA PMID:33731436; IEA

GO term: positive regulation of amyloid precursor protein biosynthetic process
Any process that activates or increases the frequency, rate or extent of the chemical reactions and pathways resulting in the formation of amyloid precursor protein (APP), the precursor of amyloid-beta.
Identifier: GO:0042986
Synonyms: positive regulation of amyloid precursor protein anabolism; positive regulation of amyloid precursor protein biosynthesis; positive regulation of amyloid precursor protein formation; positive regulation of amyloid precursor protein synthesis; positive regulation of APP biosynthesis; positive regulation of APP biosynthetic process
Parent terms: is a positive regulation of glycoprotein biosynthetic process; is a regulation of amyloid precursor protein biosynthetic process
Regulates: positively regulates amyloid precursor protein biosynthetic process
